MK-886
Homo sapiens, DGIdb

Targets (8):
- USP1 (ubiquitin specific peptidase 1): DTC
- HSD17B10 (hydroxysteroid 17-beta dehydrogenase 10): DTC
- KAT2A (lysine acetyltransferase 2A): DTC
- BAZ2B (bromodomain adjacent to zinc finger domain 2B): DTC
- POLK (DNA polymerase kappa): DTC
- PTGES (prostaglandin E synthase): DTC
- POLB (DNA polymerase beta): DTC
- ALOX15 (arachidonate 15-lipoxygenase): DTC
